Organism: Caenorhabditis elegans
Source: Gene Ontology annotations
Aspect: cellular component
Evidence codes: IBA biological aspect of ancestor; IEA electronic annotation; ISS sequence or structural similarity

Genes annotated directly (3):
- rpt-1: part of, ISS
- dss-1: part of, ISS; IBA
- rpn-13 (Proteasomal ubiquitin receptor ADRM1 homolog): part of, ISS

Genes annotated directly: part of, IEA (8):
pbs-5, rpn-1, rpn-2, rpn-3, rpn-5, rpn-7, rpn-9, rpt-5

Further genes annotated to more specific terms (28):
- rpt-3
- psme-3
- pbs-4
- pas-1
- rpt-2
- rpn-6.2
- pbs-3
- pbs-7
- pbs-1
- psmd-9
- pbs-2
- pas-7
- rpt-4
- pas-6
- rpt-6
- pas-5
- rpn-11
- C10G11.8 (AAA+ ATPase domain-containing protein)
- pas-3
- pas-4
- rpn-12
- F37A4.5 (Mov34/MPN/PAD-1 family protein)
- F56F11.4 (AAA+ ATPase domain-containing protein)
- rpn-6.1
- pas-2
- rpn-8
- pbs-6
- rpn-10

GO term: proteasome complex
A large multisubunit complex which catalyzes protein degradation, found in eukaryotes, archaea and some bacteria. In eukaryotes, this complex consists of the barrel shaped proteasome core complex and one or two associated proteins or complexes that act in regulating entry into or exit from the core.
Identifier: GO:0000502
Synonyms: proteasome
Parent terms: is a intracellular protein-containing complex; is a endopeptidase complex
Child terms with annotated genes: proteasome core complex (14); proteasome accessory complex (25)
